# Pre-Eclampsia

Organism: Homo sapiens
Source: Harmonizome dataset CTD Gene-Disease Associations
Set type: disease
Association: gene-disease associations by manual literature curation
Measurement: association by literature curation

A hypertension occurring during pregnancy characterized by large amounts of protein in the urine (proteinuria) and edema, usually by the last trimester of pregnancy. (Human Disease Ontology, DOID_10591)

Genes (376):
AGT, PEE2, INHBA, NOS3, ANXA5, DDAH2, FLT1, SERPINE1, EPHX1, SCNN1A, PEE3, PEE1, ACE, HMOX1, STOX1, EDN1, CP, COL1A1, TGFB1, TNF, MMP2, BCL2, FOS, EGR1, CCL2,
MYC, CASP3, PTGS2, BAX, CXCL8, PDGFRB, MAPK3, JUN, MAPK1, CRP, IL6, ICAM1, CYBB, IGF1, CYP2E1, NFE2L2, CLU, TP53, AKT1, CDKN1B, CDKN1A, HSPB1, NOS2, CCNE1, NAMPT,
COL1A2, VEGFA, RELA, GSTP1, EGLN3, HSPD1, PDGFB, S100A8, MMP1, LEP, CXCL2, IL1B, APOE, TXN, MME, CYP1A2, ITGAM, GADD45A, GSR, NFKBIA, THBD, HSPA1A, VCAM1, SERPINB2, AHR,
CAV1, BCL2L1, CCND1, G0S2, SOD2, NOX4, ARG2, IL1A, AQP3, CREB1, GPX1, DDIT3, CAT, MUC1, SELP, ALB, EGFR, DAD1, CCN2, NQO1, PPARG, SPP1, GLUL, CYP11A1, RND3,
ANXA2, AGER, MAPK8, EIF5, TCF4, CEBPB, IGF2, ADIPOQ, MAP3K1, ODC1, STAR, RB1, TNFSF10, GSTA1, GSTM1, SOD1, CTTN, APP, PCNA, PLAUR, IGFBP1, CTSB, HGF, HBA1, SP1,
FST, ATF4, ID2, MYH7, FAS, C3, GCLM, HSF1, MMP3, NT5DC2, ATF3, S100A6, IFNG, WFDC2, SPON1, SMAD2, KLF4, GSN, TRAF6, BDNF, PDGFRA, MGP, SLC4A4, MMP9, F2,
PPARA, PRMT1, MTF1, REN, MT1A, CCL11, MT2A, IGFBP3, SIRT1, F2R, ABCA1, PSMB3, PRKCA, SRC, FOXA2, TIMP1, S100A9, G6PC1, CREBBP, JUND, PIK3R1, CD36, CCL20, PON1, PTEN,
APOA1, PLAT, G6PD, THY1, ECE1, FABP6, TNFAIP3, GJA1, NPPA, FGF2, PRKCB, AGTR2, IFIT3, TFRC, JCHAIN, PXDN, ADM, ARNT, AQP4, SLC35C1, TGFA, CKM, TLR2, GADD45B, FTH1,
RPSA, DUSP1, MDM2, ATP5F1A, IL10, IRS1, RETN, FKBP4, COL18A1, NR1I2, ESR1, CPM, TBX21, PPP1R15A, POR, LHB, CXCL10, ELK1, GPAM, MPST, RPA3, ABCB1, UGCG, BCAP31, HSP90B1,
ACTA2, NME1, BCL6, NCF1, MMP7, SELENBP1, CCL3, PCK1, PRL, GSTA2, NR1I3, EP300, TRIB3, PIGR, CASP9, LCN2, SOCS2, CKS2, ITGA1, CCT7, CPT1A, IL6ST, FN1, CYP3A4, CD14,
CYP1A1, CD38, PKP2, PTPRG, SMO, DNAJB4, ATP1B1, BLNK, DNAJA1, PIM1, CYP7A1, HSP90AA1, INS, SLC11A2, CDKN2D, TSPO, CD86, CASP1, TGFB3, CCL5, PSMB6, IGFBP2, STAT4, ITGA3, NOS1,
CEBPA, ERCC1, IFITM3, ALDOA, CTNNB1, CXCL1, HNMT, B2M, IFRD1, PRDX6, RPS27L, SLC22A1, EIF2AK3, DIO2, SLC40A1, CYP1B1, PDPK1, PDLIM1, HSPE1, CDKN1C, FSHB, TERF1, NFKB1, AQP1, PSMB2,
SELENOW, MB, SAA3P, USP18, CAMK4, HSPA8, PAFAH1B1, DYNLL1, BMP4, SOD3, NR3C1, JUNB, FOXO3, P4HA1, ACKR3, ABCC3, KLF6, HSPA5, MIF, GUCY1B1, LMCD1, PDZK1, CPS1, FASLG, CLSTN2,
KLHL23, CLIC4, TP53BP2, H3-3A, PAM, CEBPD, HNF1A, CALR, TSC2, ARG1, HSPH1, PNLIPRP1, PLA2G4A, OGG1, ALOX15, ADAM17, SFTPB, SLC39A8, PPARGC1A, ALDH1A1, PKM, NMNAT1, TICAM1, HIPK2, EPO,
MFGE8, NOL3, RHOA, GCLC, MIR21, BCL3, CYBA, NEDD4L, HOMER1, APEX1, HIF1A, RAC1, HSPA1L, PPP1R12A, FASN, LPL, CDH1, STAT3, ACACB, PSMB5, NPPB, MTF2, PRDX1, IER3, IL2,
MIR369

Link: http://ctdbase.org/detail.go?type=disease&acc=MESH:D011225
